Organism: Sus scrofa
Source: Gene Ontology annotations
Aspect: molecular function
Evidence codes: IEA electronic annotation

Genes annotated directly: enables, IEA (17):
- APP (amyloid beta precursor protein)
- AXIN1 (axin 1)
- BACE1 (beta-secretase 1)
- CAB39 (calcium binding protein 39)
- CDC25C (cell division cycle 25C)
- CDC6 (cell division cycle 6)
- CDKN1A (cyclin dependent kinase inhibitor 1A)
- FERMT2 (FERM domain containing kindlin 2)
- IRF5 (interferon regulatory factor 5)
- MAPRE3 (microtubule associated protein RP/EB family member 3)
- MAVS (mitochondrial antiviral signaling protein)
- RIPK1
- RIPK3
- SLC12A2 (solute carrier family 12 member 2)
- SLC12A3 (solute carrier family 12 member 3)
- STING1 (stimulator of interferon response cGAMP interactor 1)
- XIAP (X-linked inhibitor of apoptosis)

GO term: protein serine/threonine kinase binding
Binding to a protein serine/threonine kinase.
Identifier: GO:0120283
Parent terms: is a protein kinase binding
